Organism: Drosophila melanogaster
Source: FlyEnrichr library GO Biological Process GeneRIF Predicted zscore
Set type: genes predicted for the term from their co-expression with genes already linked to it

Genes (66):
ltl Cad96Ca sli 18w Sema2b vari CadN bowl Nrg wit emc ed pyd sinu Egfr rols wg ninaB gogo Toll-7 hbs fng ths ci Inx2
Eph Shal drl trn comt Inx3 TfAP-2 TBPH sano Fas3 alpha-Spec Wnt5 uif Ace B-H1 ft mle Cadps exd repo Gli Cow Syn Cad99C esn
wnd noc Zyx Ggamma1 beta-Spec stan ogre Sik2 Dll fz2 tkv PlexB dally crb sas Cirl

Gene set: axon ensheathment (GO:0008366)
